Curated Gene Ontology annotations of one organism (part 2 of 4)
Evidence codes: EXP inferred from experiment; IC inferred by curator; IDA direct assay; IMP mutant phenotype; IPI physical interaction; ISS sequence or structural similarity; ND no data

lysosomal membrane (cellular component, GO:0005765)
- glmp (Glycosylated lysosomal membrane protein): located in, ISS
- lamtor2: located in, ISS; is active in, ISS

lysosome (cellular component, GO:0005764)
- AGAL: located in, ISS
- CATB: located in, IDA (part of epithelial cell; part of proximal tubule; part of interstitial tissue; part of nephron tubule epithelium; part of hepatocyte) PMID:12397376
- glmp: located in, ISS
- CATL1: located in, IDA (part of epithelial cell; part of proximal tubule; part of interstitial tissue; part of hepatocyte) PMID:12397376
- TPP1 (Tripeptidyl-peptidase 1): located in, ISS

meiotic spindle (cellular component, GO:0072687)
- ska2 (SKA complex subunit 2): located in, ISS

melanosome (cellular component, GO:0042470)
- calub: located in, ISS
- calua: located in, ISS

membrane (cellular component, GO:0016020)
- lh-R (Lutropin-choriogonadotropic hormone receptor): located in, IC PMID:19442667
- NKCC1a: located in, IDA PMID:11703079
- A0A0K0LT60: located in, IDA (part of lens fiber; part of cornea) PMID:27153052
- CP2M1 (Cytochrome P450 2M1): located in, ISS
- glmp: located in, ISS
- B0S4R3 (FXYD domain-containing ion transport regulator): located in, IDA PMID:20702795
- emc4: located in, ISS
- fsh-R (Thyrotropin receptor): located in, IC PMID:19442667
- A0A0K0LTP0: located in, IDA (part of lens fiber; part of cornea) PMID:27153052
- A0A0A7MA29 (Prostaglandin E2 receptor EP4 subtype): located in, IDA PMID:25837516
- A0A0K0LT76: located in, IDA (part of lens fiber; part of cornea) PMID:27153052
- CP3AR: located in, ISS
- PE2R4: located in, IDA PMID:25837516
- TSHR (Thyrotropin receptor): located in, IC PMID:19442667
- B0S4R4 (FXYD domain-containing ion transport regulator): located in, IDA PMID:20702795

microtubule (cellular component, GO:0005874)
- O93460: located in, IDA (part of neuron; part of dorsal plus ventral thalamus) PMID:9037395

microtubule organizing center (cellular component, GO:0005815)
- MyD88 (TIR domain-containing protein): located in, IDA (part of head kidney) PMID:21990356
- myd88 (Myeloid differentiation primary response protein MyD88): located in, IDA (part of head kidney) PMID:21990356

microvillus membrane (cellular component, GO:0031528)
- CP1A1: located in, ISS (part of bile canaliculus)
- CYP1A: located in, ISS (part of bile canaliculus)
- Q90XP1: located in, ISS (part of bile canaliculus)

midbody (cellular component, GO:0030496)
- katna1: located in, ISS

mitochondrial crista (cellular component, GO:0030061)
- O93460: located in, IDA (part of neuron; part of hypothalamus) PMID:9037395

mitochondrial inner membrane (cellular component, GO:0005743)
- HEM0 (5-aminolevulinate synthase): located in, ISS
- mt-co2 (Cytochrome c oxidase subunit 2): located in, ISS
- mt-co3 (Cytochrome c oxidase subunit 3): located in, ISS
- mt-cyb (Cytochrome b): located in, ISS
- mt-co1 (Cytochrome c oxidase subunit 1): located in, ISS

mitochondrial large ribosomal subunit (cellular component, GO:0005762)
- mrpl58 (Large ribosomal subunit protein mL62): part of, ISS

mitochondrial matrix (cellular component, GO:0005759)
- tsfm (Elongation factor Ts, mitochondrial): located in, ISS
- eral1 (GTPase Era, mitochondrial): located in, ISS

mitochondrial outer membrane (cellular component, GO:0005741)
- slc44a2 (Choline transporter-like protein 2): located in, ISS
- cisd2b: located in, ISS
- O93460: located in, IDA (part of neuron; part of dorsal plus ventral thalamus) PMID:9037395
- cisd2a: located in, ISS

mitochondrion (cellular component, GO:0005739)
- tsfm: located in, ISS
- etfrf1 (Electron transfer flavoprotein regulatory factor 1): located in, ISS
- lyrm2 (LYR motif-containing protein 2): located in, ISS
- mavs (Mitochondrial antiviral-signaling protein): located in, IDA PMID:19474100; located in, IDA PMID:19576240
- mrpl58: located in, ISS
- D1GEL4 (Mitochondrial antiviral-signaling protein): located in, IDA PMID:19474100; located in, IDA PMID:19576240

mitotic spindle pole (cellular component, GO:0097431)
- katna1: located in, ISS

nuclear envelope (cellular component, GO:0005635)
- ran: located in, ISS

nuclear membrane (cellular component, GO:0031965)
- CP1A1: located in, ISS (part of hepatocyte)
- CYP1A: located in, ISS (part of hepatocyte)
- Q90XP1: located in, ISS (part of hepatocyte)

nuclear speck (cellular component, GO:0016607)
- eif4a3: located in, ISS
- rbm8a: located in, ISS
- magoh: located in, ISS
- fyttd1 (UAP56-interacting factor): located in, ISS

nucleolus (cellular component, GO:0005730)
- SBDS: located in, ISS
- pes1: located in, ISS
- wdr12: located in, ISS

nucleoplasm (cellular component, GO:0005654)
- fyttd1: located in, ISS
- pes1: located in, ISS
- wdr12: located in, ISS

nucleus (cellular component, GO:0005634)
- foxp3 (Fork-head domain-containing protein): located in, IDA PMID:21276855
- NEUA (N-acylneuraminate cytidylyltransferase): located in, ISS
- inip: located in, ISS
- ncbp2: located in, ISS
- ROA0: located in, IMP (part of mononuclear phagocyte; part of head kidney) PMID:23452377
- ran: located in, ISS
- PCNA (DNA sliding clamp PCNA): located in, IDA (part of bulbus arteriosus; part of endothelium; part of epithelium) PMID:26873875; located in, IDA (part of intestine) PMID:19309504
- C6KE15: located in, ISS (part of preoptic area; part of magnocellular neurosecretory cell; part of pars distalis of adenohypophysis); located in, ISS; located in, ISS (part of preoptic area)
- MyD88: located in, IDA (part of head kidney) PMID:21990356
- STAT1: located in, IDA (part of cellular response to interferon-alpha; part of cellular response to type II interferon) PMID:25379383; located in, IDA (part of head kidney; part of leukocyte) PMID:20353564; located in, IMP PMID:24582990
- actb: located in, ISS
- STAT1a: located in, IDA (part of cellular response to interferon-alpha; part of cellular response to type II interferon) PMID:25379383; located in, IDA (part of head kidney; part of leukocyte) PMID:20353564
- eif4a3: located in, ISS
- ncbp1: located in, ISS
- U5KQR2: located in, ISS (part of liver)
- HSP70: located in, ISS (part of liver)
- brcc3: located in, ISS
- X2KK07: located in, IDA (part of cellular response to interferon-alpha; part of cellular response to type II interferon) PMID:25379383
- rbm8a: located in, ISS
- kdm8 (Lysine-specific demethylase 8): located in, ISS
- A7LH49: located in, IDA (part of cellular response to interferon-alpha; part of cellular response to type II interferon) PMID:25379383; located in, IDA (part of head kidney; part of leukocyte) PMID:20353564
- mcmbp: located in, ISS
- abraxas1: located in, ISS
- magoh: located in, ISS
- STAT3: located in, IDA (part of cellular response to interferon-alpha; part of cellular response to type II interferon) PMID:25379383
- X2KN52: located in, IDA (part of cellular response to interferon-alpha; part of cellular response to type II interferon) PMID:25379383
- pit-1 (POU domain protein): located in, ISS (part of pars intermedia of adenohypophysis)
- Q91485 (POU domain protein): located in, ISS (part of pars intermedia of adenohypophysis)
- swi5: located in, ISS
- esr1 (Estrogen receptor): located in, ISS; located in, ISS (part of liver)
- hsp90 beta: located in, ISS (part of liver)
- IRF9: located in, IDA PMID:25379383
- ufm1: located in, ISS
- pnrc2: located in, ISS
- pierce1: located in, ISS
- FABPI: located in, IDA (part of enterocyte; part of ileum; part of midbrain; part of adipose tissue; part of pancreas) PMID:23000355
- rbx1: located in, ISS
- setd6 (N-lysine methyltransferase setd6): located in, ISS
- usp12: located in, ISS
- STAT2: located in, IDA (part of cellular response to interferon-alpha; part of cellular response to type II interferon) PMID:25379383
- myd88: located in, IDA (part of head kidney) PMID:21990356
- IRF1 (Interferon regulatory factor): located in, IDA (part of macrophage; part of head kidney) PMID:23548829
- fbxl5: located in, ISS
- ESR1 (Estrogen receptor): located in, ISS (part of liver)
- rps3a: located in, ISS
- IRF-1 (Interferon regulatory factor): located in, IDA (part of macrophage; part of head kidney) PMID:23548829
- zgpat (Zinc finger CCCH-type with G patch domain-containing protein): located in, ISS
- rps7: located in, ISS

outer kinetochore (cellular component, GO:0000940)
- ska2: part of, ISS

perikaryon (cellular component, GO:0043204)
- CRFa: located in, IDA (part of valvula cerebelli) PMID:16557384
- O93460: located in, IDA (part of neuron; part of supraoptic nucleus; part of suprachiasmatic nucleus; part of neuron; part of neuron) PMID:9037395; located in, IDA (part of neuron; part of superior colliculus; part of neuron; part of ventral part of telencephalon; part of neuron) PMID:9037395

perinuclear region of cytoplasm (cellular component, GO:0048471)
- foxp3: located in, IDA PMID:21276855
- Q78AW6: located in, IDA (part of muscle cell; part of cardiac atrium; part of muscle cell; part of cardiac ventricle) PMID:11121292
- MyD88: located in, IDA (part of head kidney) PMID:21990356
- GSTP1: located in, ISS (part of olfactory receptor cell)
- Q9YGJ1: located in, IDA (part of muscle cell; part of cardiac atrium; part of muscle cell; part of cardiac ventricle) PMID:11121292
- CP1A1: located in, ISS (part of hepatocyte)
- CYP1A: located in, ISS (part of hepatocyte)
- Q90XP1: located in, ISS (part of hepatocyte)
- myd88: located in, IDA (part of head kidney) PMID:21990356
- fbxl5: located in, ISS
- aqp8ab: located in, IDA (part of colon) PMID:21941512
- D6BP01: located in, ISS (part of liver parenchyma; part of biliary ductule; part of bile canaliculus)
- DHX58 (RNA helicase): located in, ISS

plasma membrane (cellular component, GO:0005886)
- GHR1: located in, IDA (part of liver; part of gill) PMID:22906423
- Q6Q243 (Glucose transporter GLUT4): located in, IDA (part of adipocyte) PMID:26518346
- actb: located in, ISS
- mapre1 (Microtubule-associated protein RP/EB family member 1): located in, ISS
- Q6Q244 (Glucose transporter GLUT4): located in, IDA (part of adipocyte) PMID:26518346
- slc44a2: located in, ISS
- Q3Y4E0: located in, IDA (part of liver; part of gill) PMID:22906423
- S6A19: located in, IDA PMID:27255547
- AQP8: located in, IDA (part of kidney) PMID:25491777
- ACTB: located in, ISS
- AQP1: located in, IDA (part of nephron tubule epithelium) PMID:25491777
- gpr183 (G protein-coupled receptor 183): located in, ISS
- RASK: located in, ISS
- rft2 (Riboflavin transporter 2): located in, ISS
- PE2R4: located in, IDA (part of lamina propria; part of intestine) PMID:25307202
- usp12: located in, ISS

preribosome, large subunit precursor (cellular component, GO:0030687)
- pes1: part of, ISS
- wdr12: part of, ISS

proteasome core complex, beta-subunit complex (cellular component, GO:0019774)
- psmb9-a (Proteasome subunit beta type-9): part of, ISS
- psmb6l-b (Proteasome subunit beta type-6-B like protein): part of, ISS
- psmb6l-a (Proteasome subunit beta type-6-A like protein): part of, ISS

proton-transporting ATP synthase complex (cellular component, GO:0045259)
- mt-atp6 (ATP synthase F(0) complex subunit a): part of, ISS

respiratory chain complex I (cellular component, GO:0045271)
- MT-ND4L (NADH-ubiquinone oxidoreductase chain 4L): part of, ISS

respiratory chain complex IV (cellular component, GO:0045277)
- mt-co2: part of, ISS
- mt-co3: part of, ISS
- mt-co1: part of, ISS

rough endoplasmic reticulum (cellular component, GO:0005791)
- rpl18: located in, ISS
- CP1A1: located in, ISS (part of hepatocyte)
- CYP1A: located in, ISS (part of hepatocyte)
- Q90XP1: located in, ISS (part of hepatocyte)

sarcoplasm (cellular component, GO:0016528)
- Q78AW6: located in, IDA (part of muscle cell; part of cardiac atrium; part of muscle cell; part of cardiac ventricle) PMID:11121292
- Q9YGJ1: located in, IDA (part of muscle cell; part of cardiac atrium; part of muscle cell; part of cardiac ventricle) PMID:11121292

sarcoplasmic reticulum lumen (cellular component, GO:0033018)
- calub: located in, ISS
- calua: located in, ISS

sensory dendrite (cellular component, GO:0071683)
- GSTP1: located in, ISS (part of olfactory receptor cell)

serine palmitoyltransferase complex (cellular component, GO:0017059)
- sptssa (Serine palmitoyltransferase small subunit A): part of, ISS

small ribosomal subunit (cellular component, GO:0015935)
- LOC106588387: part of, ISS

small-subunit processome (cellular component, GO:0032040)
- rps3a: part of, ISS

smooth endoplasmic reticulum (cellular component, GO:0005790)
- CP1A1: located in, ISS (part of hepatocyte)
- CYP1A: located in, ISS (part of hepatocyte)
- Q90XP1: located in, ISS (part of hepatocyte)

spindle (cellular component, GO:0005819)
- katna1: located in, ISS

spindle pole (cellular component, GO:0000922)
- katna1: located in, ISS
- SBDS: located in, ISS

synaptic vesicle (cellular component, GO:0008021)
- O93460: located in, IDA (part of neuron; part of dorsal plus ventral thalamus) PMID:9037395

trans-Golgi network (cellular component, GO:0005802)
- ARL1: located in, ISS

tricellular tight junction (cellular component, GO:0061689)
- MALD2 (MARVEL domain-containing protein 2): located in, ISS (part of gill; part of epithelium)

vacuole (cellular component, GO:0005773)
- LOC106584303: located in, IDA PMID:12397376
- CATB: located in, IDA (part of macrophage; part of kidney; part of macrophage; part of head kidney) PMID:12397376
- salarin: located in, IDA PMID:12397376
- O93460: located in, IDA (part of neuron; part of hypothalamus) PMID:9037395

'de novo' GDP-L-fucose biosynthetic process (biological process, GO:0042351)
- GMDS (GDP-mannose 4,6 dehydratase): involved in, ISS

DNA damage response (biological process, GO:0006974)
- inip: involved in, ISS

DNA repair (biological process, GO:0006281)
- inip: involved in, ISS

DNA repair-dependent chromatin remodeling (biological process, GO:0140861)
- brcc3: involved in, ISS

DNA-templated DNA replication (biological process, GO:0006261)
- mcmbp: involved in, ISS (happens during mitotic S phase)

G protein-coupled receptor signaling pathway (biological process, GO:0007186)
- gpr183: involved in, ISS

G2/M transition of mitotic cell cycle (biological process, GO:0000086)
- kdm8: involved in, ISS
- fbxl15: involved in, ISS
- ensa (Alpha-endosulfine): involved in, ISS

GDP-mannose metabolic process (biological process, GO:0019673)
- GMDS: involved in, ISS

GTP metabolic process (biological process, GO:0046039)
- ran: involved in, ISS

Golgi organization (biological process, GO:0007030)
- ARL1: involved in, ISS

L-leucine transport (biological process, GO:0015820)
- S6A19: involved in, IDA PMID:27255547

L-methionine cycle (biological process, GO:0033353)
- apip (Methylthioribulose-1-phosphate dehydratase): involved in, ISS

Notch signaling pathway (biological process, GO:0007219)
- GMDS: involved in, ISS

RNA polymerase II transcription initiation surveillance (biological process, GO:0160240)
- rbx1: involved in, ISS

RNA splicing (biological process, GO:0008380)
- ncbp2: involved in, ISS

SCF-dependent proteasomal ubiquitin-dependent protein catabolic process (biological process, GO:0031146)
- rbx1: involved in, ISS
- fbxl15: involved in, ISS
- fbxl5: involved in, ISS

T cell chemotaxis (biological process, GO:0010818)
- gpr183: involved in, ISS

T cell receptor signaling pathway (biological process, GO:0050852)
- EI2BE: involved in, ISS
- EI2BG: involved in, ISS

T follicular helper cell differentiation (biological process, GO:0061470)
- gpr183: involved in, ISS

activation of innate immune response (biological process, GO:0002218)
- mavs: involved in, IMP PMID:19474100
- D1GEL4: involved in, IMP PMID:19474100

adaptive immune response (biological process, GO:0002250)
- gpr183: involved in, ISS

alpha-linolenic acid metabolic process (biological process, GO:0036109)
- Fadsd5 (Cytochrome b5 heme-binding domain-containing protein): involved in, IMP (has output icosapentaenoic acid; has input icosatetraenoic acid) PMID:15549653

antiviral innate immune response (biological process, GO:0140374)
- IRF-3: involved in, IMP PMID:20494444
- IRF2: involved in, IMP PMID:20494444
- IRF-2: involved in, IMP PMID:20494444
- IFNA1: involved in, IDA PMID:21697489; involved in, IMP PMID:20494444; involved in, IMP PMID:19063917
- IRF3: involved in, IMP PMID:20494444
- IRF-7B: involved in, IMP PMID:20494444
- IRF1: involved in, IMP PMID:20494444
- IRF-1: involved in, IMP PMID:20494444

astrocyte development (biological process, GO:0014002)
- EI2BE: involved in, ISS

astrocyte differentiation (biological process, GO:0048708)
- EI2BE: involved in, ISS

attachment of mitotic spindle microtubules to kinetochore (biological process, GO:0051315)
- ska2: involved in, ISS

autophagy of mitochondrion (biological process, GO:0000422)
- cisd2b: involved in, ISS
- cisd2a: involved in, ISS

axoneme assembly (biological process, GO:0035082)
- pierce1: involved in, ISS

biological_process (biological process, GO:0008150)
- foxp3: involved in, ND
- B6CBU8: involved in, ND
- TAGL (Transgelin): involved in, ND
- gp91phox: involved in, ND
- S5RNB2: involved in, ND
- S5R5H7: involved in, ND
- foxl2A (Forkhead box protein L2): involved in, ND
- UNC93B1: involved in, ND
- IRF7: involved in, ND
- PRLR (Prolactin receptor): involved in, ND
- FLOT1: involved in, ND
- A3RK72 (CD3 gamma/delta subunit Ig-like domain-containing protein): involved in, ND
- IRF3: involved in, ND
- D2K6A7 (CD3 epsilon): involved in, ND
- NATTL: involved in, ND
- FABPI: involved in, ND
- S5R2L7: involved in, ND
- Q8UWH5 (aromatase): involved in, ND
- G6PD: involved in, ND

bone marrow development (biological process, GO:0048539)
- SBDS: involved in, ISS

bone mineralization (biological process, GO:0030282)
- SBDS: involved in, ISS
- fbxl15: involved in, ISS

bone resorption (biological process, GO:0045453)
- TPP1: involved in, ISS

calcium ion homeostasis (biological process, GO:0055074)
- LOC106607462: involved in, ISS
- gh: involved in, ISS
- LOC100136588: involved in, ISS

cell maturation (biological process, GO:0048469)
- CD40L (CD40 ligand): involved in, IMP (results in maturation of leukocyte; results in acquisition of features of professional antigen presenting cell) PMID:22889889

cell surface receptor signaling pathway via JAK-STAT (biological process, GO:0007259)
- D2D0D7: involved in, IDA PMID:25379383
- STAT1: involved in, IDA PMID:25379383
- B7SVK1: involved in, IDA PMID:25379383
- ifng (Interferon gamma): involved in, IDA PMID:25379383
- A7LH49: involved in, IDA PMID:25379383; involved in, IDA (occurs in head kidney; occurs in leukocyte; occurs in spleen; occurs in lymphocyte) PMID:20353564
- IFNA1: involved in, IDA PMID:20353564; involved in, IDA PMID:25379383
- prl (Prolactin): involved in, IDA (occurs in macrophage; part of head kidney) PMID:23548829
- LOC123723647: involved in, IDA PMID:25379383
- LOC123741677: involved in, IDA PMID:25379383
- K4LAX8 (IFNc): involved in, IDA PMID:25379383

cellular response to UV-B (biological process, GO:0071493)
- CRIP1: involved in, ISS

cellular response to amino acid stimulus (biological process, GO:0071230)
- lamtor2: involved in, ISS

cellular response to antibiotic (biological process, GO:0071236)
- CRIP1: involved in, ISS

cellular response to interferon-alpha (biological process, GO:0035457)
- STAT1a: involved in, IDA (occurs in head kidney; occurs in leukocyte; occurs in spleen; occurs in lymphocyte) PMID:20353564
- mx1: involved in, IDA (occurs in leukocyte; occurs in head kidney) PMID:20573808

cellular response to lipopolysaccharide (biological process, GO:0071222)
- p47phox: involved in, IDA (occurs in head kidney; occurs in macrophage) PMID:20621116
- SPD2A: involved in, IDA (occurs in head kidney; occurs in macrophage) PMID:20621116

cellular response to oxidative stress (biological process, GO:0034599)
- casp3: involved in, IDA (occurs in cytosol; occurs in liver) PMID:26543792

cellular response to prostaglandin E stimulus (biological process, GO:0071380)
- A0A0A7MA29: involved in, IDA PMID:25837516
- PE2R4: involved in, IMP PMID:25837516

cellular response to type I interferon (biological process, GO:0071357)
- Q29W12: involved in, IDA PMID:16697044
- UBIL: involved in, IDA PMID:16697044

cellular response to type II interferon (biological process, GO:0071346)
- NP1L1 (Nucleosome assembly protein 1-like 1): involved in, IMP (occurs in head kidney) PMID:17549796
- EF2 (Tr-type G domain-containing protein): involved in, IMP (occurs in head kidney) PMID:17549796
- NSF (Vesicle-fusing ATPase): involved in, IMP (occurs in head kidney) PMID:17549796
- PSA6 (Proteasome subunit alpha type): involved in, IMP (occurs in head kidney) PMID:17549796
- B5DGU4 (Proteasome subunit alpha type): involved in, IMP (occurs in head kidney) PMID:17549796
- TLR9: involved in, IMP (occurs in mononuclear phagocyte; occurs in head kidney; occurs in endolysosome) PMID:23452377
- B5DGT6 (Nucleosome assembly protein 1, like 1): involved in, IMP (occurs in head kidney) PMID:17549796
- B5DGT5 (Nucleosome assembly protein 1, like 1): involved in, IMP (occurs in head kidney) PMID:17549796
- GRP78: involved in, IMP (occurs in head kidney) PMID:17549796

cellular response to virus (biological process, GO:0098586)
- Q29W12: involved in, IDA PMID:16697044
- UBIL: involved in, IDA PMID:16697044

choline transport (biological process, GO:0015871)
- slc44a2: involved in, ISS

cilium assembly (biological process, GO:0060271)
- ift43b (Intraflagellar transport protein 43 homolog B): involved in, ISS
- ift43a (Intraflagellar transport protein 43 homolog A): involved in, ISS

cilium movement (biological process, GO:0003341)
- pierce1: involved in, ISS

cilium organization (biological process, GO:0044782)
- cfap126: involved in, ISS

circadian regulation of gene expression (biological process, GO:0032922)
- kdm8: involved in, ISS

cytoplasmic translation (biological process, GO:0002181)
- rpl18: involved in, ISS

defense response to Gram-negative bacterium (biological process, GO:0050829)
- H6 (Non-histone chromosomal protein H6): involved in, ISS
- HMGB2 (High mobility group protein B2): involved in, ISS (occurs in spleen; occurs in kidney); involved in, ISS (occurs in leukocyte; occurs in spleen; occurs in kidney)
- hmgb2 (High mobility group protein B2): involved in, ISS (occurs in spleen; occurs in kidney); involved in, ISS (occurs in leukocyte; occurs in spleen; occurs in kidney)

defense response to Gram-positive bacterium (biological process, GO:0050830)
- H6: involved in, ISS
- H2A: involved in, ISS

defense response to bacterium (biological process, GO:0042742)
- P84408: involved in, IDA (occurs in intestine; occurs in stomach; occurs in liver) PMID:11396934; involved in, IDA (occurs in skin mucus) PMID:19835960

defense response to virus (biological process, GO:0051607)
- MX (Interferon-induced GTP-binding protein Mx): involved in, IDA (occurs in obsolete cell; part of head kidney) PMID:23973914
- B7SVK0: involved in, IDA (occurs in obsolete cell; part of head kidney) PMID:23973914
- B7SVJ8: involved in, IDA (occurs in obsolete cell; part of head kidney) PMID:23973914
- IFNA2 (Interferon alpha 2): involved in, IMP PMID:18466972
- IFNA1: involved in, IDA (occurs in obsolete cell; part of head kidney) PMID:23973914
- LOC123741673: involved in, IDA (occurs in obsolete cell; part of head kidney) PMID:23973914
- Q29W12: involved in, IDA (occurs in obsolete cell; part of head kidney) PMID:23973914
- K4L8I3: involved in, IDA (occurs in obsolete cell; part of head kidney) PMID:23973914
- LOC123723647: involved in, IDA (occurs in obsolete cell; part of head kidney) PMID:23973914
- LOC123741677: involved in, IDA (occurs in obsolete cell; part of head kidney) PMID:23973914
- UBIL: involved in, IDA (occurs in obsolete cell; part of head kidney) PMID:23973914
- K4LAX8: involved in, IDA (occurs in obsolete cell; part of head kidney) PMID:23973914

dendritic cell chemotaxis (biological process, GO:0002407)
- gpr183: involved in, ISS

dendritic cell homeostasis (biological process, GO:0036145)
- gpr183: involved in, ISS

determination of left/right symmetry (biological process, GO:0007368)
- pierce1: involved in, ISS

dorsal/ventral pattern formation (biological process, GO:0009953)
- fbxl15: involved in, ISS

double-strand break repair (biological process, GO:0006302)
- brcc3: involved in, ISS
- abraxas1: involved in, ISS

double-strand break repair via homologous recombination (biological process, GO:0000724)
- swi5: involved in, ISS

early endosome to late endosome transport (biological process, GO:0045022)
- aktip: involved in, ISS

endosome organization (biological process, GO:0007032)
- aktip: involved in, ISS

endosome to lysosome transport (biological process, GO:0008333)
- aktip: involved in, ISS

establishment of left/right asymmetry (biological process, GO:0061966)
- pierce1: involved in, ISS

ethanolamine transport (biological process, GO:0034229)
- slc44a2: involved in, ISS

fatty acid elongation, polyunsaturated fatty acid (biological process, GO:0034626)
- ELOVL5: involved in, IMP (has input all-cis-octadeca-6,9,12,15-tetraenoic acid; has output icosatetraenoic acid; has input gamma-linolenic acid; has output all-cis-icosa-8,11,14-trienoic acid; has input icosapentaenoic acid) PMID:15549653; involved in, IMP (has input all-cis-octadeca-6,9,12,15-tetraenoic acid; has output icosatetraenoic acid; has input gamma-linolenic acid; has output all-cis-icosa-8,11,14-trienoic acid; has input icosapentaenoic acid) PMID:19184219
- ELOVL2: involved in, IMP (has input all-cis-octadeca-6,9,12,15-tetraenoic acid; has output icosatetraenoic acid; has input gamma-linolenic acid; has output all-cis-icosa-8,11,14-trienoic acid; has input icosapentaenoic acid) PMID:19184219

fatty acid elongation, saturated fatty acid (biological process, GO:0019367)
- elovl4: involved in, IMP (has input tetracosanoic acid; has output triacontanoic acid; has input tetracosanoic acid; has output octacosanoic acid) PMID:21377536

galactosylceramide catabolic process (biological process, GO:0006683)
- galc (Galactocerebrosidase): involved in, ISS

heterophilic cell-cell adhesion (biological process, GO:0007157)
- A0A0K0LT60: involved in, IDA PMID:27153052
- A0A0K0LTP0: involved in, IDA PMID:27153052
- A0A0K0LT76: involved in, IDA PMID:27153052

homophilic cell-cell adhesion (biological process, GO:0007156)
- A0A0K0LT60: involved in, IDA PMID:27153052
- A0A0K0LTP0: involved in, IDA PMID:27153052
- A0A0K0LT76: involved in, IDA PMID:27153052

hyperosmotic salinity response (biological process, GO:0042538)
- NKCC1a: involved in, IDA (occurs in intestine) PMID:25263190; involved in, IDA (occurs in gill filament; occurs in gill lamella) PMID:11353691
- LOC106607462: involved in, ISS
- NAKa1c: involved in, IDA (occurs in intestine) PMID:25263190
- ATP1A1C/ii: involved in, IDA (occurs in intestine) PMID:25263190
- ATP1A1A: involved in, IDA (occurs in gill) PMID:19946077; involved in, IDA (occurs in pharyngeal arch derived gill) PMID:23487266
- ATP1A1B/ii: involved in, IDA (occurs in pharyngeal arch derived gill) PMID:23487266
- ATP1A1: involved in, IDA (occurs in gill) PMID:19946077
- B0S4R3: involved in, IDA (occurs in gill) PMID:20702795
- NAKa1a: involved in, IDA (occurs in pharyngeal arch derived gill) PMID:23487266
- AT1A1: involved in, IDA (occurs in gill) PMID:20702795; involved in, IDA (occurs in pharyngeal arch derived gill) PMID:23487266
- gh: involved in, ISS
- LOC100136588: involved in, ISS
- ATP1A1B/i: involved in, IDA (occurs in gill) PMID:19946077; involved in, IDA (occurs in pharyngeal arch derived gill) PMID:23487266
- B0S4R4: involved in, IDA (occurs in gill) PMID:20702795

hypotonic salinity response (biological process, GO:0042539)
- LOC106607462: involved in, IDA PMID:16861022
- A4GUE7: involved in, IDA PMID:16861022
- insulin-like growth factor I: involved in, IDA PMID:16861022
- gh: involved in, IDA PMID:16861022
- LOC100136588: involved in, IDA PMID:16861022

Organism: Salmo salar
